Disease: dystransthyretinemic hyperthyroxinemia
Species: Drosophila melanogaster
Database: Alliance of Genome Resources disease annotations
Description: A hyperthyroxinemia that is characterized by an increased affinity for thyroxine (T4) by transthyretin in clinically euthyroid individuals and that has material basis in heterozygous mutation in the TTR gene on chromosome 18q12.
Identifier: DOID:0080219
Synonyms: DTTRH; dysprealbuminemic hyperthyroxinemia; dystransthyretinemic euthyroidal hyperthyroxinemia; euthryroidal hyperthyroxinemia 2
Parent terms: is a autosomal dominant disease; is a hyperthyroxinemia
Evidence codes: IEA electronic annotation

Associated genes (1):
- CG30016 (uncharacterized protein): implicated via orthology, IEA based on TTR (Hsa)
